Organism: Homo sapiens
Source: miEAA, HMDD precursor

microRNAs (18):
hsa-let-7a-5p, hsa-let-7g, hsa-mir-126, hsa-mir-130b, hsa-mir-137, hsa-mir-148a, hsa-mir-195, hsa-mir-20a, hsa-mir-222, hsa-mir-27a, hsa-mir-30d, hsa-mir-33a, hsa-mir-362, hsa-mir-452, hsa-mir-502, hsa-mir-508, hsa-mir-518d, hsa-mir-5699

microRNA set: Diabetes Mellitus, Gestational
